GO term: neural precursor cell proliferation
Species: Canis lupus familiaris
Database: Gene Ontology annotations
Description: The multiplication or reproduction of neural precursor cells, resulting in the expansion of a cell population. A neural precursor cell is either a nervous system stem cell or a nervous system progenitor cell.
Identifier: GO:0061351
Parent terms: is a cell population proliferation
Child terms with annotated genes: neuroblast proliferation (9); cell proliferation in hindbrain (1); cell proliferation in forebrain (11); cell proliferation in midbrain (3); oligodendrocyte progenitor proliferation (1)
Aspect: biological process
Evidence codes: IEA electronic annotation

Genes annotated directly: involved in, IEA (8):
BLOC1S2, SHANK3, NDUFS2, EPHB1, TRNP1, MELK, HEATR1, TRIM3

Further genes annotated to more specific terms (21):
AKNA, ARHGEF2, ATF5, CEP120, DCT, DIXDC1, DOCK7, EML1, HOOK3, KCNA1, KIF14, MIOS, NFIB, NUMBL, PCM1, RAB10, RACGAP1, SIX3, WNT1, WNT2, WNT3A
